Set: MP_ABNORMAL_AUTONOMIC_NERVOUS_SYSTEM_MORPHOLOGY
Species: Mus musculus
Database: MSigDB 2026.2.Mm, Mammalian Phenotype Ontology
Description: any structural anomaly of the function of the sensory and motor neurons that run between the central nervous system (especially the hypothalamus and medulla oblongata) and various internal organs (heart, lungs, endocrine and exocrine glands), responsible for controlling involuntary bodily functions
Exact source: MP:0002751

Members (88):
- Cfap53 (cilia and flagella associated protein 53)
- Polb (polymerase (DNA directed), beta)
- Slc6a4 (solute carrier family 6 (neurotransmitter transporter, serotonin), member 4)
- Nf1 (neurofibromin 1)
- Lmna (lamin A)
- Bax (BCL2-associated X protein)
- H13 (histocompatibility 13)
- Edn3 (endothelin 3)
- Sall4 (spalt like transcription factor 4)
- 4933434E20Rik
- Sox11 (SRY (sex determining region Y)-box 11)
- Dll3 (delta like canonical Notch ligand 3)
- Npy1r (neuropeptide Y receptor Y1)
- Gfra1 (glial cell line derived neurotrophic factor family receptor alpha 1)
- Atp11a (ATPase, class VI, type 11A)
- Pds5b (PDS5 cohesin associated factor B)
- Spry2 (sprouty RTK signaling antagonist 2)
- Nsun2 (NOL1/NOP2/Sun domain family member 2)
- Cdnf (cerebral dopamine neurotrophic factor)
- Ntf3 (neurotrophin 3)
- Nrg1 (neuregulin 1)
- Phox2a (paired-like homeobox 2a)
- Bcl2 (B cell leukemia/lymphoma 2)
- Hlx (H2.0-like homeobox)
- Hecw2 (HECT, C2 and WW domain containing E3 ubiquitin protein ligase 2)
- Hrk (harakiri, BCL2 interacting protein (contains only BH3 domain))
- Erbb2 (erb-b2 receptor tyrosine kinase 2)
- Nrtn (neurturin)
- Ntrk1 (neurotrophic tyrosine kinase, receptor, type 1)
- Slc20a2 (solute carrier family 20, member 2)
- Ednrb (endothelin receptor type B)
- Casp2 (caspase 2)
- Brd2 (bromodomain containing 2)
- Sema3a (sema domain, immunoglobulin domain (Ig), short basic domain, secreted, (semaphorin) 3A)
- Tlx2 (T cell leukemia, homeobox 2)
- Elp1 (elongator complex protein 1)
- Kifbp (kinesin family binding protein)
- Actn4 (actinin alpha 4)
- Ascl1 (achaete-scute family bHLH transcription factor 1)
- Nup35 (nucleoporin 35)
- Pds5a (PDS5 cohesin associated factor A)
- Creb1 (cAMP responsive element binding protein 1)
- Ngf (nerve growth factor)
- Sh3pxd2a (SH3 and PX domains 2A)
- Zic2 (zinc finger protein of the cerebellum 2)
- Otx2 (orthodenticle homeobox 2)
- Setd5 (SET domain containing 5)
- Myo9a (myosin IXa)
- Ece1 (endothelin converting enzyme 1)
- Smg9 (SMG9 nonsense mediated mRNA decay factor)
- Egln3 (egl-9 family hypoxia-inducible factor 3)
- Dusp1 (dual specificity phosphatase 1)
- Alk (anaplastic lymphoma kinase)
- Kdm6b (KDM1 lysine (K)-specific demethylase 6B)
- Gfra3 (glial cell line derived neurotrophic factor family receptor alpha 3)
- Psph (phosphoserine phosphatase)
- Ihh (Indian hedgehog)
- Dbx1 (developing brain homeobox 1)
- Neurog2 (neurogenin 2)
- Unk (unkempt family zinc finger)
- B9d2 (B9 protein domain 2)
- Bcl2l11 (BCL2 like 11)
- Npat (nuclear protein in the AT region)
- Ssr2 (signal sequence receptor, beta)
- Artn (artemin)
- Igsf3 (immunoglobulin superfamily, member 3)
- Erbb3 (erb-b2 receptor tyrosine kinase 3)
- Egr3 (early growth response 3)
- Ret (ret proto-oncogene)
- Rala (Ras like proto-oncogene A)
- Gfra2 (glial cell line derived neurotrophic factor family receptor alpha 2)
- Plxna4 (plexin A4)
- Coro1c (coronin, actin binding protein 1C)
- Morc2a (microrchidia 2A)
- Bdnf (brain derived neurotrophic factor)
- Adcy9 (adenylate cyclase 9)
- Sox10 (SRY (sex determining region Y)-box 10)
- Maged1 (MAGE family member D1)
- Cpeb2 (cytoplasmic polyadenylation element binding protein 2)
- Shh (sonic hedgehog signaling molecule)
- Psap (prosaposin)
- Gdnf (glial cell line derived neurotrophic factor)
- Kit (Kit proto-oncogene receptor tyrosine kinase)
- Rpgrip1l (Rpgrip1-like)
- Phox2b (paired-like homeobox 2b)
- Chtop (chromatin target of PRMT1)
- Ffar3 (free fatty acid receptor 3)
- Kif26a (kinesin family member 26A)
